Set: articular
Species: Homo sapiens
Database: Harmonizome dataset GeneRIF Biological Term Annotations
Description: The anguloarticular is a compound bone that results of the fusion of the dermal angular and the cartilaginous articular and forms the posterior part of the lower jaw. The dermal part ossifies initially on the posterolateral surface of Meckel's cartilage near the articulation with the quadrate (5.5 mm NL). A posterior process forms, creating a synovial joint with the quadrate. (Experimental Factor Ontology, EFO_0003530)
Set type: biological term
Association: gene-biological term associations from literature-supported statements describing functions of genes
Measurement: association by literature curation

Genes (135):
- WNT7A (Wnt family member 7A)
- EPAS1 (endothelial PAS domain protein 1)
- SP3 (Sp3 transcription factor)
- DKK1 (dickkopf Wnt signaling pathway inhibitor 1)
- RCOR1 (REST corepressor 1)
- SETDB1 (SET domain bifurcated histone lysine methyltransferase 1)
- HMGB2 (high mobility group box 2)
- DEFB103B (defensin beta 103B)
- TLR3 (toll like receptor 3)
- FASLG (Fas ligand)
- OLR1 (oxidized low density lipoprotein receptor 1)
- ESRRA (estrogen related receptor alpha)
- TGFB2 (transforming growth factor beta 2)
- HSPA5 (heat shock protein family A (Hsp70) member 5)
- MATN3 (matrilin 3)
- PLAUR (plasminogen activator, urokinase receptor)
- PAPSS2 (3'-phosphoadenosine 5'-phosphosulfate synthase 2)
- PTHLH (parathyroid hormone like hormone)
- SIRT1 (sirtuin 1)
- MDK (midkine)
- GREM1 (gremlin 1, DAN family BMP antagonist)
- PRG4 (proteoglycan 4)
- NUCB2 (nucleobindin 2)
- NAMPT (nicotinamide phosphoribosyltransferase)
- FN1 (fibronectin 1)
- ACAN (aggrecan)
- CTNNB1 (catenin beta 1)
- TGFB1 (transforming growth factor beta 1)
- NUPR1 (nuclear protein 1, transcriptional regulator)
- PLA2G4A (phospholipase A2 group IVA)
- IL21R (interleukin 21 receptor)
- FGFR1 (fibroblast growth factor receptor 1)
- HAS1 (hyaluronan synthase 1)
- COL2A1 (collagen type II alpha 1 chain)
- CD44 (CD44 molecule (IN blood group))
- GDF5 (growth differentiation factor 5)
- IL18 (interleukin 18)
- MMP3 (matrix metallopeptidase 3)
- FGF18 (fibroblast growth factor 18)
- MMP13 (matrix metallopeptidase 13)
- MMP1 (matrix metallopeptidase 1)
- FMOD (fibromodulin)
- CILP2 (cartilage intermediate layer protein 2)
- CTSK (cathepsin K)
- COL6A3 (collagen type VI alpha 3 chain)
- IGF1 (insulin like growth factor 1)
- MMP2 (matrix metallopeptidase 2)
- SLC2A1 (solute carrier family 2 member 1)
- KDR (kinase insert domain receptor)
- TIMP2 (TIMP metallopeptidase inhibitor 2)
- SOX9 (SRY-box transcription factor 9)
- SP1 (Sp1 transcription factor)
- SFRP1 (secreted frizzled related protein 1)
- KERA (keratocan)
- S1PR1 (sphingosine-1-phosphate receptor 1)
- HIF1A (hypoxia inducible factor 1 subunit alpha)
- CXCL1 (C-X-C motif chemokine ligand 1)
- CCN4 (cellular communication network factor 4)
- B3GAT3 (beta-1,3-glucuronyltransferase 3)
- BMP7 (bone morphogenetic protein 7)
- TERT (telomerase reverse transcriptase)
- COL10A1 (collagen type X alpha 1 chain)
- VIP (vasoactive intestinal peptide)
- TACR1 (tachykinin receptor 1)
- LEP (leptin)
- HGF (hepatocyte growth factor)
- RETN (resistin)
- NCR2 (natural cytotoxicity triggering receptor 2)
- CRP (C-reactive protein)
- MC1R (melanocortin 1 receptor)
- ELK1 (ETS transcription factor ELK1)
- LEPR (leptin receptor)
- LIF (LIF interleukin 6 family cytokine)
- COL9A1 (collagen type IX alpha 1 chain)
- MIR223 (microRNA 223)
- IL6 (interleukin 6)
- SOX6 (SRY-box transcription factor 6)
- DCX (doublecortin)
- ADIPOQ (adiponectin, C1Q and collagen domain containing)
- MASP2 (MBL associated serine protease 2)
- FAP (fibroblast activation protein alpha)
- SLC2A9 (solute carrier family 2 member 9)
- GZMB (granzyme B)
- CLU (clusterin)
- AQP1 (aquaporin 1 (Colton blood group))
- ITGA5 (integrin subunit alpha 5)
- CTNNA1 (catenin alpha 1)
- BSG (basigin (Ok blood group))
- COMP (cartilage oligomeric matrix protein)
- CXCL8 (C-X-C motif chemokine ligand 8)
- CCN2 (cellular communication network factor 2)
- ANGPTL4 (angiopoietin like 4)
- NR1D1 (nuclear receptor subfamily 1 group D member 1)
- MAPK14 (mitogen-activated protein kinase 14)
- PTGES (prostaglandin E synthase)
- VEGFA (vascular endothelial growth factor A)
- P4HA2 (prolyl 4-hydroxylase subunit alpha 2)
- MIR9-1 (microRNA 9-1)
- RAP1A (RAP1A, member of RAS oncogene family)
- PRTG (protogenin)
- TLR4 (toll like receptor 4)
- BMP2 (bone morphogenetic protein 2)
- DDR2 (discoidin domain receptor tyrosine kinase 2)
- DCN (decorin)
- LUM (lumican)
- CRTAC1 (cartilage acidic protein 1)
- POMC (proopiomelanocortin)
- COL6A4P1 (collagen type VI alpha 4 pseudogene 1)
- FAS (Fas cell surface death receptor)
- SLC2A3 (solute carrier family 2 member 3)
- MIR675 (microRNA 675)
- DPP4 (dipeptidyl peptidase 4)
- IL1B (interleukin 1 beta)
- TRPV4 (transient receptor potential cation channel subfamily V member 4)
- CSF1 (colony stimulating factor 1)
- BGN (biglycan)
- TAC1 (tachykinin precursor 1)
- NLRP3 (NLR family pyrin domain containing 3)
- BMP6 (bone morphogenetic protein 6)
- INHBA (inhibin subunit beta A)
- IL6R (interleukin 6 receptor)
- ITGA10 (integrin subunit alpha 10)
- SMURF2 (SMAD specific E3 ubiquitin protein ligase 2)
- SOX5 (SRY-box transcription factor 5)
- CCN6 (cellular communication network factor 6)
- FGF2 (fibroblast growth factor 2)
- ASPN (asporin)
- WNT3A (Wnt family member 3A)
- CTSB (cathepsin B)
- ANKH (ANKH inorganic pyrophosphate transport regulator)
- SOX8 (SRY-box transcription factor 8)
- DEFB4A (defensin beta 4A)
- MMP9 (matrix metallopeptidase 9)
- CMKLR1 (chemerin chemokine-like receptor 1)
- P4HA1 (prolyl 4-hydroxylase subunit alpha 1)
